sterile lemma, flower
Oryza sativa, Plant Cell Marker DataBase

Plant Ontology: PO:0009040
Tissue: flower

Markers, experimental evidence (2):
- LOC_Os03g54170: PMID 24372518
- LOC_Os07g04670: PMID 20227044
